Relations of Homo sapiens PDIA2 in curated interaction databases, through Pathway Commons

PDIA2 interacts with ABL1 (IntAct) [PMID 17474147]; ACTB (BioGRID) [PMID 24415753]; AMFR (BioGRID) [PMID 19864457]; CALR (IntAct/HPRD) [PMID 8537405, 17055437, 23167757]; CD3D (BioGRID) [PMID 19942855]; COL2A1 (BioGRID) [PMID 12485997]; CRK (IntAct) [PMID 17474147]; CUL3 (BioGRID) [PMID 19261606]; ERO1A (BioGRID) [PMID 10970843, 20802462, 25258311]; ERO1B (BioGRID) [PMID 20802462]; FYN (IntAct) [PMID 17474147]; GAPDH (BioGRID/HPRD) [PMID 11488911]; GRB2 (IntAct) [PMID 17474147]; HLA-A (HPRD) [PMID 17055437]; HM13 (BioGRID) [PMID 19942855]; KRTAP12-1 (IntAct/BioGRID) [PMID 32296183]; KRTAP6-1 (IntAct/BioGRID) [PMID 32296183]; LGALS8 (BioGRID) [PMID 34225486]; LRP1 (BioGRID) [PMID 14980518]; MAPT (BioGRID) [PMID 24098548]; MTTP (BioGRID) [PMID 25108285]; NCK1 (IntAct) [PMID 17474147]; P4HA3 (BioGRID) [PMID 14500733]; P4HB (IntAct) [PMID 23167757]; P4HTM (BioGRID) [PMID 12485997].
PDIA2 interacts with PDIA3 (HPRD) [PMID 17055437]; PIK3R1 (IntAct) [PMID 17474147]; PLCG1 (IntAct) [PMID 17474147]; PPARG (BioGRID) [PMID 17011503]; SNCA (BioGRID) [PMID 27142583]; SRC (IntAct) [PMID 17474147]; SST (BioGRID) [PMID 15590633]; SYVN1 (BioGRID) [PMID 19864457]; TAP1 (BioGRID/HPRD) [PMID 17055437]; TAP2 (HPRD) [PMID 17055437]; TAPBP (HPRD) [PMID 17055437].